lesser omentum
Mus musculus, Alliance of Genome Resources curated wild-type expression

Identifier: EMAPA:17890
Parent terms: part of ventral mesogastrium
Aspect: anatomical structure

Genes expressed here (5):
- Cd34 (CD34 antigen): (TS21, RT-PCR) PMID:9058795; (TS22, RT-PCR) PMID:9058795
- Hspg2 (perlecan (heparan sulfate proteoglycan 2)): (TS25, RNA in situ) PMID:9337134
- Isl1 (ISL1 transcription factor, LIM/homeodomain): (TS21, knock-in reporter) PMID:23906961
- Igll1 (immunoglobulin lambda-like polypeptide 1): (TS22, RT-PCR) PMID:9058795
- Rag1 (recombination activating 1): (TS22, RT-PCR) PMID:9058795; (TS21, RT-PCR) PMID:9058795
